pancreas disease
Xenopus laevis, Alliance of Genome Resources disease annotations

An endocrine system disease that is located in the pancreas.

Identifier: DOID:26
Synonyms: pancreatic disease; pancreatic diseases
Parent terms: is a endocrine system disease; is a gastrointestinal system disease
Child terms with annotated genes: pancreatic agenesis (5); renal-hepatic-pancreatic dysplasia (2); neurohypophyseal diabetes insipidus (2); exocrine pancreatic insufficiency (12); opisthorchiasis (2); endocrine pancreas disease (176); cystic fibrosis (93); pancreatitis (46); Pancreatic Neoplasms (412); Pancreatic Cyst (1)
Further genes annotated only to more specific terms: 658
Evidence codes: IEA electronic annotation

Associated genes (6):
- alb.L (albumin L homeolog): marker via orthology, IEA based on ALB (Hsa)
- alb.S (albumin S homeolog): marker via orthology, IEA based on ALB (Hsa)
- hnf1b.L (HNF1 homeobox B L homeolog): implicated via orthology, IEA based on HNF1B (Hsa)
- hnf1b.S (HNF1 homeobox B S homeolog): implicated via orthology, IEA based on HNF1B (Hsa)
- il1b.L (interleukin 1 beta L homeolog): marker via orthology, IEA based on IL1B (Hsa)
- il1b.S (interleukin 1 beta S homeolog): marker via orthology, IEA based on IL1B (Hsa)
